RNA polymerase II transcription regulator complex
Canis lupus familiaris, Gene Ontology annotations

A transcription factor complex that acts at a regulatory region of a gene transcribed by RNA polymerase II.

Identifier: GO:0090575
Parent terms: is a transcription regulator complex; is a nuclear protein-containing complex
Child terms with annotated genes: transcription factor TFIIH core complex (8); transcription factor TFIID complex (30); transcription factor TFIIA complex (9); transcription factor TFIIE complex (2); transcription factor TFIIF complex (2); transcription factor TFIIH holo complex (9); core-binding factor complex (2); CCAAT-binding factor complex (4); activin responsive factor complex (2); transcription factor TFTC complex (11); SMN-Gemin2 complex (1); Rb-E2F complex (2); transcription factor AP-1 complex (5); CHOP-C/EBP complex (2); ISGF3 complex (1); core mediator complex (22); transcription factor TFIIK complex (3); heteromeric SMAD protein complex (8); Myc-Max complex (2); TEAD-YAP complex (2); CSL-Notch-Mastermind transcription factor complex (2); CLOCK-BMAL transcription complex (5); ATF4-CREB1 transcription factor complex (4); ATF1-ATF4 transcription factor complex (2); CHOP-ATF4 complex (2); C/EBP complex (1); beta-catenin-TCF complex (14)
Aspect: cellular component
Evidence codes: IBA biological aspect of ancestor; IEA electronic annotation

Genes annotated directly: part of, IEA (67):
TRIM28 HLF HOXB9 ATF4 TBP NCOA1 ATF3 ADNP MAX BATF2 PBX1 CREB3 SMAD4 CEBPG VDR HIPK2 TCF12 CHD4 BACH2 ATF2 E2F1 TCF15 PSPC1 GTF2B BATF
JUNB RFXANK NFE2L2 ARNT BATF3 NR5A1 DR1 JUN MAFG POU2AF1 CTNNB1 MAFF LDB1 ATF5 CEBPB NFE2L3 A0A8I3PS08 EPAS1 HLTF MXD3 TFDP2 ATF6 NFE2 DDIT3 GATA4
HIF1A NFYA FOS JUND DRAP1 XBP1 MAFB MXI1 RFX5 ASCL5 BACH1 ATF1 FOSL1 HAND1 NR1H3 THRB CEBPE

Genes annotated directly: part of, IBA (24):
POU6F1, POU3F3, POU4F2, MYOG, STAT5A, ANKHD1, MYF6, POU4F3, LOC481709, ANKRD17, PPARA, POU3F2, PPARD, POU5F1, POU3F1, MYF5, POU3F4, POU6F2, POU2F3, PPARG, ASCL4, POU1F1, MYOD1, POU2F2

Genes annotated directly: part of, IBA; IEA (21):
- A0A8I3MZV1
- ASCL1 (achaete-scute family bHLH transcription factor 1)
- ASCL2 (achaete-scute family bHLH transcription factor 2)
- E2F2 (E2F transcription factor 2)
- E2F3 (E2F transcription factor 3)
- E2F4 (E2F transcription factor 4)
- E2F5 (E2F transcription factor 5)
- E2F6 (E2F transcription factor 6)
- E2F7 (E2F transcription factor 7)
- E2F8 (E2F transcription factor 8)
- LOC607038 (bile acid receptor-like)
- NR1H2 (nuclear receptor subfamily 1 group H member 2)
- NR1H4 (nuclear receptor subfamily 1 group H member 4)
- NR5A2 (nuclear receptor subfamily 5 group A member 2)
- POU4F1 (POU class 4 homeobox 1)
- RARA (retinoic acid receptor alpha)
- RXRB (retinoid X receptor beta)
- STAT3 (signal transducer and activator of transcription 3)
- STAT4 (signal transducer and activator of transcription 4)
- STAT6 (signal transducer and activator of transcription 6)
- THRA (thyroid hormone receptor alpha)

Further genes annotated to more specific terms (107):
- TLE4 (TLE family member 4, transcriptional corepressor)
- SUPT3H (SPT3 homolog, SAGA and STAGA complex component)
- MED1 (mediator complex subunit 1)
- GTF2A2 (general transcription factor IIA subunit 2)
- TLE1 (TLE family member 1, transcriptional corepressor)
- SMAD1 (SMAD family member 1)
- GTF2A1L (general transcription factor IIA subunit 1 like)
- CLOCK (clock circadian regulator)
- SMAD9 (SMAD family member 9)
- NPAS2 (neuronal PAS domain protein 2)
- TAF6 (TATA-box binding protein associated factor 6)
- MNAT1 (MNAT1 component of CDK activating kinase)
- GTF2A1 (general transcription factor IIA subunit 1)
- A0A8I3RZF2
- MED15 (mediator complex subunit 15)
- MYC (MYC proto-oncogene, bHLH transcription factor)
- KAT2A (lysine acetyltransferase 2A)
- GTF2E2 (general transcription factor IIE subunit 2)
- SMAD2 (SMAD family member 2)
- MYCN (MYCN proto-oncogene, bHLH transcription factor)
- MED18 (mediator complex subunit 18)
- CDK7 (cyclin dependent kinase 7)
- MED6 (mediator complex subunit 6)
- TAF1 (TATA-box binding protein associated factor 1)
- BCL9 (BCL9 transcription coactivator)
- TLE3 (TLE family member 3, transcriptional corepressor)
- TAF4 (TATA-box binding protein associated factor 4)
- TAF11 (TATA-box binding protein associated factor 11)
- GTF2H1 (general transcription factor IIH subunit 1)
- TAF10 (TATA-box binding protein associated factor 10)
- SMAD6 (SMAD family member 6)
- RUNX1 (RUNX family transcription factor 1)
- BMAL2 (basic helix-loop-helix ARNT like 2)
- TAF2 (TATA-box binding protein associated factor 2)
- MED20 (mediator complex subunit 20)
- CREM (cAMP responsive element modulator)
- BCL9L (BCL9 like)
- SMAD5 (SMAD family member 5)
- BMAL1 (basic helix-loop-helix ARNT like 1)
- MED7 (mediator complex subunit 7)
- FOXH1 (forkhead box H1)
- TAF7 (TATA-box binding protein associated factor 7)
- MED28 (mediator complex subunit 28)
- CCNH (cyclin H)
- YAP1 (Yes1 associated transcriptional regulator)
- ERCC3 (ERCC excision repair 3, TFIIH core complex helicase subunit)
- MED14 (mediator complex subunit 14)
- CREB1 (cAMP responsive element binding protein 1)
- GTF2H3 (general transcription factor IIH subunit 3)
- TAF3 (TATA-box binding protein associated factor 3)
- RB1 (RB transcriptional corepressor 1)
- A0A8I3PNV4
- A0A8I3PF49
- TAF12 (TATA-box binding protein associated factor 12)
- TAF8 (TATA-box binding protein associated factor 8)
- TEAD2 (TEA domain transcription factor 2)
- GTF2F1 (general transcription factor IIF subunit 1)
- A0A8I3N4M9
- TCF7 (transcription factor 7)
- TCF4 (transcription factor 4)
- GTF2E1 (general transcription factor IIE subunit 1)
- GTF2H5 (general transcription factor IIH subunit 5)
- CBFB (core-binding factor subunit beta)
- A0A8I3S9Z7
- TAF7L (TATA-box binding protein associated factor 7 like)
- NFATC2 (nuclear factor of activated T cells 2)
- PYGO1 (pygopus family PHD finger 1)
- MED26 (mediator complex subunit 26)
- LOC478089 (general transcription factor IIH subunit 2)
- A0A8I3PV02
- MED9 (mediator complex subunit 9)
- TCF7L2 (transcription factor 7 like 2)
- MED21 (mediator complex subunit 21)
- MED30 (mediator complex subunit 30)
- TAF6L (TATA-box binding protein associated factor 6 like)
- LEF1 (lymphoid enhancer binding factor 1)
- MED17 (mediator complex subunit 17)
- MED11 (mediator complex subunit 11)
- TAF9B (TATA-box binding protein associated factor 9b)
- TAF5 (TATA-box binding protein associated factor 5)
- ING2 (inhibitor of growth family member 2)
- MED25 (mediator complex subunit 25)
- GTF2F2 (general transcription factor IIF subunit 2)
- GTF2H4 (general transcription factor IIH subunit 4)
- SMAD7 (SMAD family member 7)
- GEMIN5 (gem nuclear organelle associated protein 5)
- NFYB (nuclear transcription factor Y subunit beta)
- MED22 (mediator complex subunit 22)
- SMAD3 (SMAD family member 3)
- MED4 (mediator complex subunit 4)
- PYGO2 (pygopus family PHD finger 2)
- MED10 (mediator complex subunit 10)
- NOTCH1 (notch receptor 1)
- MED29 (mediator complex subunit 29)
- MED8 (mediator complex subunit 8)
- NFYC (nuclear transcription factor Y subunit gamma)
- A0A8I3PK34
- PASD1 (PAS domain containing repressor 1)
- MED16 (mediator complex subunit 16)
- STAT2 (signal transducer and activator of transcription 2)
- MAML1 (mastermind like transcriptional coactivator 1)
- TCF7L1 (transcription factor 7 like 1)
- TAF4B (TATA-box binding protein associated factor 4b)
- MED31 (mediator complex subunit 31)
- A0A8I3NBW8
- TAF9 (TATA-box binding protein associated factor 9)
- A0A8I3RRI1
